# regulation of Ras protein signal transduction (GO:0046578)

Organism: Drosophila melanogaster
Source: FlyEnrichr library GO Biological Process GeneRIF
Set type: genes linked to the term through PubMed papers that mention both

Genes (24):
aPKC, cno, crb, Dsor1, Icmt, l(2)gl, Lkb1, Myc, N, poe, Rab11, Rab7, Rab8, ras, RasGAP1, rl, RyR, scrib, Sirt1, mTor, TrpA1, Usp47, wg, wts
